# IODOFORM

Organism: Homo sapiens
Source: DGIdb

Targets (4):
- ALDH1A1 (aldehyde dehydrogenase 1 family member A1): DTC
- EHMT2 (euchromatic histone lysine methyltransferase 2): DTC
- NFE2L2 (NFE2 like bZIP transcription factor 2): DTC
- VDR (vitamin D receptor): DTC
